Organism: Homo sapiens
Source: Human Protein Atlas

Genes (191):
AAGAB, ADAM10, AFG2B, ANP32A, AP3S2, AP4E1, AQR, ARHGAP11A, ARHGAP11B, ARPIN, ARPIN-AP3S2, ARPP19, ASB7, ASDURF, BAHD1, BLM, BLOC1S6, BNIP2, BTBD1, BUB1B, C15orf40, C15orf61, CASP8AP2, CCNB2, CD276,
CDAN1, CHD2, CHRNA5, CIAO2A, CLK3, CLPX, COMMD4, COPS2, COX5A, CSNK1G1, CTDSPL2, CYFIP1, DET1, DIS3L, DNAJC17, DPH6, DPP8, DUT, EDC3, EFL1, EID1, EIF3J, EMC4, ENSG00000173867, ENSG00000249240,
ENSG00000268133, ENSG00000285920, ETFA, FAM219B, FAN1, FANCI, FBXO22, FEM1B, GABPB1, GALK2, GDPGP1, GNB5, GOLM2, GTF2A2, HACD3, HAUS2, HDDC3, HDGFL3, HERC1, HERC2, HEXA, HMG20A, HYPK, ICE2, IDH3A,
IGF1R, IMP3, INO80, INTS14, IQGAP1, IREB2, IVD, KATNBL1, KIF23, KLHL25, KNL1, KNSTRN, LCMT2, LEO1, LINS1, LRRC28, LRRC57, MAN2C1, MAP2K5, MAPDA, MAPK6, MCM6, MESD, MFAP1, MINDY2,
MORF4L1, MPI, MRPL46, MTFMT, MYEF2, NDUFAF1, NGRN, NIPA1, NIPA2, NOP10, NUSAP1, OAZ2, OIP5, PARP16, PCLAF, PDCD7, PEX12, PIAS1, PIGB, POLR2M, PPCDC, PPIP5K1, PRC1, PRMT2IP, PSMA4,
PTPN9, RAB11A, RAD51, RAMAC, RCCD1, RCN2, RFX7, RMDN3, RNF111, RPAP1, RPP25, RPUSD2, RTF1, SCAMP2, SEC11A, SENP8, SERF2, SIN3A, SKIC8, SLC24A1, SLTM, SNAP23, SNAPC5, SNRPA1, SNUPN,
SNX1, SPG11, SPG21, SPPL2A, SRP14, ST20-MTHFS, THAP10, TICRR, TIPIN, TM2D3, TMEM87A, TP53BP1, TRIP4, TRPM7, TSLIG3B, TTBK2, TTC23, TUBGCP4, TUBGCP5, UBE2Q2, UBE3A, UBL7, UBR1, ULK3, UNC45A,
USP3, USP8, VPS13C, VPS33B, VPS39, WDR73, WDR76, WHAMM, ZFAND6, ZFYVE19, ZNF280D, ZNF592, ZNF609, ZNF770, ZSCAN29, ZWILCH

Gene class: Cell line expression cluster 58: Non-specific - Nuclear processes
